Compound: TANESPIMYCIN
Species: Homo sapiens
Database: Probes & Drugs

Targets (15):
- HSP90AB1 (heat shock protein 90 alpha family class B member 1): inhibitor; biochemical pActivity 6.03; cellular pActivity 7.47; drug target
- LMNA (lamin A/C): biochemical pActivity 4.95
- ABL1 (ABL proto-oncogene 1, non-receptor tyrosine kinase): cellular pActivity 5.65
- BCR (BCR activator of RhoGEF and GTPase): cellular pActivity 5.65
- KDM5A (lysine demethylase 5A): biochemical pActivity 6.89
- TRAP1 (TNF receptor associated protein 1): biochemical pActivity 5.83
- ERBB2 (erb-b2 receptor tyrosine kinase 2): cellular pActivity 7.51
- MAPT (microtubule associated protein tau): biochemical pActivity 5.05
- KDM6B (lysine demethylase 6B): biochemical pActivity 6.4
- HSP90AA1 (heat shock protein 90 alpha family class A member 1): inhibitor; biochemical pActivity 6.03; cellular pActivity 7.47; drug target
- KDM4B (lysine demethylase 4B): biochemical pActivity 6.16
- HSP82: biochemical pActivity 5.12
- HSP90B1 (heat shock protein 90 beta family member 1): biochemical pActivity 7.21
- KDM4C (lysine demethylase 4C): biochemical pActivity 6.16
- HSC82: biochemical pActivity 4.87
